PheWeb 2019
Organism: Homo sapiens
Source: Enrichr
Each entry lists genes mapped to variants associated with a trait.

Acute dermatitis due to solar radiation: CCDC144NL, RP11-41O4.1, COL27A1, FAT4, QTMAN, FARS2, GRAMD4
Other acute and subacute forms of ischemic heart disease: KIF20B, ETS1, AGAP1, CACNG6, CPPED1
Other congenital anomalies of lower limb, including pelvic girdle: DPP6, CELF2, DEFA5, EBF2, CCDC3, ST3GAL1
Pyogenic granuloma: NRP2, DPY19L3, ITGA2, PTPRM, FMN2, RND3, CDH18, ARSD
Hypothermia/Chills: FGF9, CCDC154, KIF2B, TCERG1L, NTM, CCDC93
Cornea replaced by transplant: STPG2, DOK5, FOXF1, ANKEF1, ICA1, LHFPL3, NUDT4, SRPK2
Inflammatory diseases of uterus, except cervix: VTCN1, PEG3, VOPP1, KLHL29, ZIM2, ERICH1, JPH1
Calculus of lower urinary tract: CDH6, LINC00908, STX18, NDN, KYNU, EML2, MAPK6, ANO4
Histoplasmosis: RNF10, ARL4D, LARGE1, ARSJ, PLCXD1
Type 2 diabetes with ketoacidosis: DNMBP, PHF20, MYT1L, MTRNR2L11, SPRY1, SLC8A1, STX11
Transient alteration of awareness: GUCY2F, TENM3, HEPH, BBX, SPOCK1, HAO2, VSIG4, EDA2R
Subdural hemorrhage: CUBN, NAT2, DZANK1, DSCAM, EYS
Urethral hypermobility/ISD: APCS, RIPK4, CELF2, PCDH10, CPNE2, LARP4B, FAM53A, SMIM11
Symptoms involving head and neck: ASB7, RP11-105C20.2, ERC2, TINAG, MUC4, CALN1, SPATA8
